# polyneuropathy

Organism: Mus musculus
Source: Alliance of Genome Resources disease annotations
Evidence codes: IEA electronic annotation

A peripheral system disease that is characterized by damage affecting peripheral nerves (peripheral neuropathy) in roughly the same areas on both sides of the body, featuring weakness, numbness, pins-and-needles, and burning pain.

Associated genes (13):
- Apoa4 (apolipoprotein A-IV): marker via orthology, IEA based on APOA4 (Hsa)
- Cst3 (cystatin C): marker via orthology, IEA based on CST3 (Hsa)
- Dmxl2 (Dmx-like 2): implicated via orthology, IEA based on DMXL2 (Hsa)
- Fcgr4 (Fc receptor, IgG, low affinity IV): implicated via orthology, IEA based on FCGR3A (Hsa)
- H2-Eb1 (histocompatibility 2, class II antigen E beta): implicated via orthology, IEA based on HLA-DRB1 (Hsa)
- H2-Eb2 (histocompatibility 2, class II antigen E beta2): implicated via orthology, IEA based on HLA-DRB1 (Hsa)
- Il1b (interleukin 1 beta): marker via orthology, IEA based on Il1b (Rno)
- Il6 (interleukin 6): marker via orthology, IEA based on IL6 (Hsa)
- Rpia (ribose 5-phosphate isomerase A): implicated via orthology, IEA based on RPIA (Hsa)
- Serpine1 (serine (or cysteine) peptidase inhibitor, clade E, member 1): marker via orthology, IEA based on SERPINE1 (Hsa)
- Sod2 (superoxide dismutase 2, mitochondrial): implicated via orthology, IEA based on SOD2 (Hsa)
- Sod3 (superoxide dismutase 3, extracellular): implicated via orthology, IEA based on SOD3 (Hsa)
- Ttr (transthyretin): implicated via orthology, IEA based on TTR (Hsa)

Further genes annotated to more specific terms (48):
Abca1, Abhd12, Acox1, Acox2, Aire, Atl1, Atl3, Bace1, Ccl12, Ccl2, Cct4, Cct5, Cct7, Cd86, Ctsb, Dhh, Dnmt1, Dst, Elp1, Elp3, Gdnf, Grm5, Hars1, Hars2, Hcrt,
Igf1, Igf1r, Igf2, Kif1a, Mmp9, Mpz, Ndc1, Ngf, Nr3c1, Ntrk1, Pmp22, Polg2, Prdm12, Retreg1, Rfc1, Scn11a, Sox10, Sptlc1, Sptlc2, Sptlc3, Tecpr2, Wnk1, Zfhx2

Identifier: DOID:1389
Synonyms: acquired polyneuropathies; acquired polyneuropathy; Familial Polyneuropathies; Familial Polyneuropathy; inherited polyneuropathy; motor polyneuropathies
Parent terms: is a peripheral nervous system disease
Child terms with annotated genes: hereditary sensory and autonomic neuropathy (21); 46,XY gonadal dysgenesis with minifascicular neuropathy (1); mitochondrial DNA depletion syndrome 16B (1); neurodevelopmental disorder with achalasia, polyneuropathy, and alacrima (1); PHARC syndrome (1); PCWH syndrome (2); Tangier disease (1); alcoholic neuropathy (5); sensory peripheral neuropathy (5); polyradiculoneuropathy (11); demyelinating polyneuropathy (3)
